Organism: Homo sapiens
Source: Enrichr library IDG Drug Targets 2022
Set type: protein targets of a drug or compound
Resource: https://drugcentral.org/

Genes (32):
HTR1D, HTR1A, HTR5A, DRD3, CHRM1, CCKBR, ADRA1B, DRD1, DRD5, HTR1B, CCKAR, ADRA1A, ADRA1D, CYP3A4, ADRA2A, ADRA2B, FYN, HTR2B, HTR2A, CHRM2, DRD2, ADRA2C, HTR1E, HTR1F, HTR6,
ADRB2, ADRB1, LCK, HTR4, HTR2C, HTR7, TBXAS1

Gene list: Ergotamine
